meloxicam
Homo sapiens, DSigDB

Evidence: approved drug, PubChem bioassay activity

Targets (5):
- PTGS1 (prostaglandin-endoperoxide synthase 1): IC50 1.319 uM
- AHR (aryl hydrocarbon receptor): Potency 61.1306 uM
- ESR1 (estrogen receptor 1): Potency 21.1317 uM
- AR (androgen receptor): Potency 26.6032 uM
- PTGS2 (prostaglandin-endoperoxide synthase 2): IC50 0.7 uM; IC50 0.938 uM
